Organism: Candidozyma auris
Source: Gene Ontology annotations
Aspect: molecular function
Evidence codes: IEA electronic annotation

Genes annotated directly (2):
- B9J08_001869: enables, IEA
- B9J08_005213: enables, IEA

GO term: Arp2/3 complex binding
Binding to an Arp2/3 complex, a protein complex that contains two actin-related proteins, Arp2 and Arp3, and five novel proteins (ARPC1-5).
Identifier: GO:0071933
Parent terms: is a protein-containing complex binding
